# signal recognition particle binding

Organism: Drosophila melanogaster
Source: Gene Ontology annotations
Aspect: molecular function
Evidence codes: IBA biological aspect of ancestor; IEA electronic annotation; ISS sequence or structural similarity; NAS non-traceable author statement

Binding to a signal recognition particle.

Genes annotated directly (5):
- Der-1 (Derlin-1): enables, ISS; IBA
- Der-2 (Derlin-2): enables, IBA
- Srp68 (Signal recognition particle 68): enables, IEA; IBA
- SrpRalpha (Signal recognition particle receptor alpha): enables, IEA; IBA
- SrpRbeta (Signal recognition particle receptor beta): enables, ISS

Complexes and other annotated entities (1):
- Signal recognition particle receptor complex: enables, NAS PMID:15901661

Identifier: GO:0005047
Parent terms: is a ribonucleoprotein complex binding
